Organism: Homo sapiens
Source: Enrichr library Rummagene signatures
Set type: gene sets mined from supplementary tables of open-access papers
Resource: https://rummagene.com/

Labelled up (67):
CCL2 JMJD7-PLA2G4B RARRES2 CARD9 GSTM3 NEIL1 ADARB1 PABPC1L MST1L ENO3 SGTB CERCAM SYNGAP1 B3GNT5 GPLD1 SLC25A35 RNF215 DUSP4 LAT ZNF692 ABCA1 ANXA9 CLEC18C GLI1 EDN2
RIC8B CLEC18B PHF14 PROC GEM SEC31B ZNF239 SPECC1 PPIL2 MST1 CD72 CTSZ ATG16L2 TRO MRAS BACH2 HKDC1 SLC25A27 CAMLG TNFSF4 TM4SF1 PER1 PLA2G4B LIN7B NPM2
GSTM2 ACAP3 CLASRP ANKRD23 SLC9B1 TNFSF12 CLEC18A RABGAP1 LMCD1 IL17RD AR CCDC88B TNFSF12-TNFSF13 MGA MMD ATAT1 DTNBP1

Gene list: PMC7386311-mmc3.xlsx-VENN UP-74 Common Elements In icSARS And icMERS
Study: PMC7386311
